# Urinary bladder sphincter dysfunction

Organism: Homo sapiens
Source: Enrichr library DisGeNET
Set type: genes associated with a disease
Resource: https://www.disgenet.org

Genes (20):
ABCD1, AP5Z1, ATL1, ATXN1, ATXN2, ATXN3, FMR1, FXN, GBE1, HSPD1, KIF1A, KIF5A, MYOT, NIPA1, RTN2, SPAST, SPG11, SPG7, WASHC5, ZFYVE26
